Organism: Danio rerio
Source: Gene Ontology annotations
Aspect: molecular function
Evidence codes: IBA biological aspect of ancestor; IEA electronic annotation

Genes annotated directly (3):
- tmod1 (tropomodulin 1): enables, IEA
- tmod2 (tropomodulin 2): enables, IEA
- lmod1b (leiomodin 1b (smooth muscle)): enables, IEA

Genes annotated directly: enables, IEA; IBA (4):
lmod1a lmod3 lmod2a lmod2b

GO term: tropomyosin binding
Binding to tropomyosin, a protein associated with actin filaments both in cytoplasm and, in association with troponin, in the thin filament of striated muscle.
Identifier: GO:0005523
Parent terms: is a cytoskeletal protein binding
